microRNA set: UGUGCUU
Species: Rattus norvegicus
Database: miEAA, miRBase Seed family mature

microRNAs (1):
rno-miR-218a-5p
